Phenotype: lamina monopolar neuron L3
Species: Drosophila melanogaster
Database: FlyBase phenotype annotations (phenotypic class, or the anatomical structure affected)
Description: Lamina monopolar neuron with short spines that project to one side of the main projection as it extends through the lamina (Fischbach and Dittrich, 1989; Kind et al., 2021). It terminates with an arborization in medulla layer M3 (Fischbach and Dittrich, 1989; Kind et al., 2021). In the lamina it is postsynaptic to the outer photoreceptors (R1-R6) (Rivera-Alba et al., 2011). It also receives input from the inner photoreceptors, partly in the first optic chiasm and partly in the medulla (Kind et al., 2021). It forms presynaptic terminals in medulla layer M3 (Takemura et al., 2008), with strong outputs to Mi9 and Tm20 (Takemura et al., 2013). It is a GABAergic neuron (Raghu et al., 2013). There is usually one of these cells per optic column (Nern et al., 2025).
Identifier: FBbt:00003721
Synonyms: L3; monopolar laminar cell L3
Parent terms: is a lamina monopolar neuron; is a adult GABAergic neuron

Genes whose perturbation gives this phenotype (5):
- bsh (brain-specific homeobox): bsh<2> (ectopic, somatic clone) PMID:23454478; bsh<1> (ectopic, somatic clone) PMID:23454478
- erm (earmuff): erm<1> (P-stage, somatic clone) PMID:33766917; erm<1> (adult stage, somatic clone) PMID:33766917
- acj6 (abnormal chemosensory jump 6): acj6<6> PMID:10804181
- CadN (Cadherin-N): CadN<Δ14> (P-stage, somatic clone) PMID:23352166; CadN<M19> (adult stage, somatic clone) PMID:23352166; CadN<Δ14> (adult stage, somatic clone) PMID:23352166
- Sema1a (Semaphorin 1a): Sema1a<k13702> (adult stage, somatic clone) PMID:23352166; Sema1a<k13702> (P-stage, somatic clone) PMID:23352166
